abnormal neocortex morphology
Mus musculus, Mouse Genome Informatics, Mammalian Phenotype annotations of single-gene genotypes

any structural anomaly of the larger part of the mammalian cerebral cortex, distinguished from the allocortex by being composed of a larger number of nerve cells arranged in six layers

Identifier: MP:0008547
Synonyms: abnormal homotypic cortex morphology; abnormal homotypical cortex morphology; abnormal isocortex morphology; abnormal neopallium morphology; abnormal nonolfactory cortex morphology
Parent terms: is a abnormal cerebral cortex morphology
Child terms with annotated genes: abnormal neocortex size (14)

Genes whose perturbation gives this phenotype (37):
- Itpr3 (inositol 1,4,5-triphosphate receptor 3): Itpr3<tf>/Itpr3<tf> PMID:25879444
- Tmem94 (transmembrane protein 94): Tmem94<em1Mcvm>/Tmem94<em1Mcvm> PMID:30526868
- Mcph1 (microcephaly, primary autosomal recessive 1): Mcph1<tm1.1Zqw>/Mcph1<tm1.1Zqw> PMID:21947081
- Fkrp (fukutin related protein): Fkrp<tm1Scbr>/? PMID:26306834
- Clcn7 (chloride channel, voltage-sensitive 7): Clcn7<tm1.1Lex>/Clcn7<tm1.1Lex> PMID:20448277
- Chd7 (chromodomain helicase DNA binding protein 7): Chd7<Coa1>/Chd7<+> PMID:22658483
- Hnrnpa3 (heterogeneous nuclear ribonucleoprotein A3): Hnrnpa3<em1Ionsz>/Hnrnpa3<em1Ionsz> PMID:32321712
- Npc1 (NPC intracellular cholesterol transporter 1): Npc1<m1N>/Npc1<m1N> PMID:12692847
- Brinp1 (bone morphogenic protein/retinoic acid inducible neural specific 1): Brinp1<tm1.1Pib>/Brinp1<tm1.1Pib> PMID:27042284
- Cadm1 (cell adhesion molecule 1): Cadm1<Gt(XI486)Byg>/Cadm1<+> PMID:17130425
- Pafah1b1 (platelet-activating factor acetylhydrolase, isoform 1b, subunit 1): Pafah1b1<tm1Awb>/Pafah1b1<+> PMID:16107726
- Cdk5rap2 (CDK5 regulatory subunit associated protein 2): Cdk5rap2<em1Mama>/Cdk5rap2<em1Mama> PMID:34237032
- Pros1 (protein S (alpha)): Pros1<tm1.2Grl>/Pros1<tm1.2Grl> PMID:19729839
- Erbb3 (erb-b2 receptor tyrosine kinase 3): Erbb3<tm1Gne>/Erbb3<tm1Gne> PMID:9362461
- Id4 (inhibitor of DNA binding 4): Id4<tm1Mais>/Id4<tm1Mais> PMID:15469968; Id4<tm1Fsky>/Id4<tm1Fsky> PMID:15882580
- Lncbar: Lncbar<em1Bcgen>/Lncbar<em1Bcgen> PMID:35020876
- Aspm (abnormal spindle microtubule assembly): Aspm<Gt(AJ0069)Wtsi>/Aspm<Gt(AJ0069)Wtsi> PMID:20823249; Aspm<Gt(AA0137)Wtsi>/Aspm<Gt(AA0137)Wtsi> PMID:20823249; Aspm<em1Mama>/Aspm<em1Mama> PMID:34237032
- Gmppa (GDP-mannose pyrophosphorylase A): Gmppa<tm1d(EUCOMM)Wtsi>/Gmppa<tm1d(EUCOMM)Wtsi> PMID:33755596
- Nfix (nuclear factor I/X): Nfix<tm1.1Rmg>/Nfix<+> PMID:30503862
- Dmrta2 (doublesex and mab-3 related transcription factor like family A2): Dmrta2<tm1Ejbd>/Dmrta2<tm1Ejbd> PMID:22923088
- Wdr62 (WD repeat domain 62): Wdr62<tm3a(EUCOMM)Hmgu>/Wdr62<tm3a(EUCOMM)Hmgu> PMID:34059773
- Arhgap33 (Rho GTPase activating protein 33): Arhgap33<tm1.1Wbm>/Arhgap33<tm1.1Wbm> PMID:22810622
- Esr2 (estrogen receptor 2 (beta)): Esr2<tm1Unc>/Esr2<tm1Unc> PMID:11226319
- Man2c1 (mannosidase, alpha, class 2C, member 1): Man2c1<tm1.1Tbec>/Man2c1<tm1.1Tbec> PMID:24550399
- Dmrt3 (doublesex and mab-3 related transcription factor 3): Dmrt3<tm1(KOMP)Vlcg>/Dmrt3<tm1(KOMP)Vlcg> PMID:23056351
- Pomgnt1 (protein O-linked mannose beta 1,2-N-acetylglucosaminyltransferase): Pomgnt1<tm1.1Cfg>/Pomgnt1<tm1.1Cfg> PMID:26306834
- Ccdc88a (coiled coil domain containing 88A): Ccdc88a<tm1Mat>/Ccdc88a<tm1Mat> PMID:21632933
- Shtn1 (shootin 1): Shtn1<tm1Nngk>/Shtn1<tm1Nngk> PMID:30082022
- Zbtb18 (zinc finger and BTB domain containing 18): Zbtb18<tm1Haok>/Zbtb18<tm1Haok> PMID:19409883
- Foxc1 (forkhead box C1): Foxc1<hith>/Foxc1<hith> PMID:17715063
- Lhx2 (LIM homeobox protein 2): Lhx2<tm1Dra>/Lhx2<tm1Dra> PMID:9247336
- Foxg1 (forkhead box G1): Foxg1<tm1M>/Foxg1<tm1M> PMID:12151532
- Cux2 (cut-like homeobox 2): Cux2<tm1.1Nieto>/Cux2<tm1.1Nieto> PMID:18033766
- Mks1 (MKS transition zone complex subunit 1): Mks1<tm1a(EUCOMM)Wtsi>/Mks1<tm1a(EUCOMM)Wtsi> PMID:23454480
- Wdfy3 (WD repeat and FYVE domain containing 3): Wdfy3<disc>/Wdfy3<disc> PMID:25198012; Wdfy3<tm1a(KOMP)Mbp>/Wdfy3<tm1a(KOMP)Mbp> PMID:25198012; Wdfy3<tm1a(KOMP)Mbp>/Wdfy3<+> PMID:25198012
- Pex11b (peroxisomal biogenesis factor 11 beta): Pex11b<tm1Sjg>/Pex11b<+> PMID:21954064; Pex11b<tm1Sjg>/Pex11b<tm1Sjg> PMID:21954064
- Arx (aristaless related homeobox): Arx<tm1Kki>/Y PMID:12379852

Further genes annotated to more specific terms (11):
Arfgef1 Arhgap11a Cep135 Dlg3 Elp2 Htt Magoh Ncaph2 Nr2f1 Pantr2 Spock3
